# Gastroesophageal reflux disease

Organism: Homo sapiens
Source: Enrichr library DisGeNET
Set type: genes associated with a disease
Resource: https://www.disgenet.org

Genes (245):
PERP, CRNN, SLC4A7, IRF5, F2RL1, SLC67A1, TSPYL1, ELP1, BAG6, SPARC, ORC6, NPHS1, DHCR7, NEXMIF, NGF, DDOST, COL13A1, TERT, MUC5B, BRAF, GUCY2C, CCR6, GNB3, ISYNA1, RETREG1,
NTNG1, CYP2C19, COL5A2, POGZ, PYCR1, ATP4A, PPM1D, FOXC2, AGR2, SHANK3, SFTPA1, FOXP1, CAV1, MT-CO2, ASPA, SEMA3E, SLC9A6, CTBP1, MAP2K1, DDC, FASN, SFTPC, EGF, GDNF, RAI1,
MMP12, NOX5, ATP2A3, CDC6, DKK1, ORC4, STXBP1, F2R, TYMP, PHOX2B, ORC1, RNF125, SHROOM4, NSD2, EFNB2, CTSZ, CYLD, GABRD, FAM13A, NALCN, TAC1, HNRNPH2, FBXL4, MUC1, ATP11A,
CHAMP1, CDX2, HSPB2, FOXG1, PIEZO1, MIR142, TECPR2, MIR21, HRAS, CALCA, DPP9, GABBR2, COL1A1, PAX2, IQSEC2, ADAMTS2, COL1A2, SSR4, SMC3, IL18, RHBDF2, SCN9A, CDX1, ACE, SKI,
SMG9, MCEE, COL5A1, IGF1R, NIPBL, SLC6A3, TSC2, CXCL8, CTSW, LETM1, ERCC2, HLA-DRB1, EZR, ASIC3, TRPV1, PARN, RRM2B, DKK4, ATRX, SFTPA2, SNRPB, IL6, FLT1, TRPV4, ATP7A,
HSPB1, MIR223, FLNA, FGFRL1, ELN, PIGN, TP53, TERC, VEGFA, NQO1, XRCC3, HTR2A, XRCC1, NOS2, ARNT2, CDKL5, CCND1, MDM2, UBA5, CYP3A4, FLG, ASXL1, SLC52A2, SALL1, HIVEP2,
MID1, NES, MAP2K2, SETD5, ATP12A, KCNAB2, KIF1A, MIR203A, THBS1, EXT2, KLHL7, HIF1AN, HDAC8, LTBP4, CCK, KMT2A, RET, MLXIPL, MAP3K7, TRMT10C, FMR1, IL1RN, S100A8, COPD, SAMD9,
ADRB2, TYMS, MEIS2, RAMP1, CAPN14, STN1, RTEL1, ABCA3, AMER1, EGFR, CPLX1, CCL26, FLCN, SLC46A1, GLRA1, CCN2, SAFB, MMP1, SLC52A1, DSP, CTSK, PRDM16, LBR, HSPA4, MYMK,
TCF4, TFAP2A, HSPB3, COL3A1, GLRB, RAD21, TOP2B, MGMT, FLII, DEAF1, NR1I2, GPHN, P2RX7, ALDH18A1, PIK3CA, ASCL1, ABAT, LAMA2, GER, SLC6A5, TACR1, AFF4, TNFRSF1A, IL1B, MMP3,
MECP2, BECN1, GABRA6, RPL10, EBF3, SMC1A, PWAR1, WNK1, TP63, SCNN1D, MUC4, PTGS2, RERE, CHD7, IL13, TLR4, NRXN1, KIAA0319L, POLG, APOA4
